Organism: Danio rerio
Source: Gene Ontology annotations
Aspect: molecular function
Evidence codes: IBA biological aspect of ancestor; IEA electronic annotation; ISS sequence or structural similarity

Genes annotated directly (2):
- csnk2b: enables, IEA; IBA
- apc: enables, ISS

Genes annotated directly: enables, IBA (9):
- atg13 (ATG13 autophagy related 13 homolog (S. cerevisiae))
- kidins220a
- kidins220b
- prkag2a
- prkag2b
- prkag3b
- prr5a (proline rich 5a (renal))
- prr5b (proline rich 5b (renal))
- prr5l (proline rich 5 like)

Further genes annotated to more specific terms (62):
camk2n1a, cdkn2, rictorb, prkar2aa, deptor, nbn, prkar2b, alkal1, epob, dbf4b, cks2, pak1ip1, tpx2, ccnh, alkal2a, cdkn1a, strada, mob2b, hexim1, si:dkeyp-97e7.9, stradb, prex2, etaa1b, ccni2, cdkn1ba,
gprc5ba, ccnt2a, camk1b, pkig, ccne1, ccna1, spry4, cdk5r1b, ccnyl1, prkar1b, rictora, alkal2b, ccnjl, prkar1aa, parp6b, inka1b, prkrip1, inka1a, sh3bp5a, inka2, camk2n1b, epoa, cdkn1cb, ccnb1l, ccnf,
ccnk, pkia, nrg1, ccnt1, ccnp, ccnq, grm1b, smcr8b, si:dkeyp-92c9.2, ccnd1, ccnl1b, pkib

GO term: protein kinase regulator activity
Modulates the activity of a protein kinase, an enzyme which phosphorylates a protein.
Identifier: GO:0019887
Parent terms: is a kinase regulator activity
Child terms with annotated genes: protein kinase inhibitor activity (24); cAMP-dependent protein kinase regulator activity (7); calcium-dependent protein kinase regulator activity (2); cyclin-dependent protein kinase regulator activity (23); protein kinase activator activity (26)
